# meiotic spindle organization

Organism: Xenopus tropicalis
Source: Gene Ontology annotations
Aspect: biological process
Evidence codes: IBA biological aspect of ancestor; IEA electronic annotation

A process that is carried out at the cellular level which results in the assembly, arrangement of constituent parts, or disassembly of the microtubule spindle during a meiotic cell cycle.

Genes annotated directly (3):
- aurka (aurora kinase A): acts upstream of or within, IEA
- katnal2 (katanin p60 subunit A-like 2): involved in, IBA
- tubg1 (tubulin gamma 1): involved in, IBA

Further genes annotated to more specific terms (1):
ndc80

Identifier: GO:0000212
Synonyms: meiotic spindle organisation; spindle organization during meiosis
Parent terms: is a spindle organization; is a meiotic cell cycle process
Child terms with annotated genes: meiotic spindle assembly (1)
